forward locomotion
Danio rerio, ZFIN single-gene phenotypes, by affected structure or process

Anterior movement of an organism, following the direction of the head of the animal.

Identifier: GO:0043056
Parent terms: is a directional locomotion
Aspect: biological process

Genes whose perturbation gives this phenotype (2):
- dmrt3a (doublesex and mab-3 related transcription factor 3a): (decreased linear velocity) dmrt3a<sa15557/sa15557> (AB) ZDB-PUB-200503-3; (decreased linear velocity) dmrt3a<uu232/uu232> (AB) ZDB-PUB-200503-3; (decreased linear velocity) AB + MO1-dmrt3a ZDB-PUB-200503-3
- sst1.1 (somatostatin 1, tandem duplicate 1): (increased duration) sst1.1<icm40/icm40> ZDB-PUB-201002-90
